Therapeutic Target Database, literature-reported target

Drugs by highest clinical status
Investigative: Sc-43077; Sc-43076

Function: One gap junction consists of a cluster of closely packed pairs of transmembrane channels, the connexons, through which materials of low MW diffuse from one cell to a neighboring cell.
Class: mRNA target
Synonyms: Gap junction beta-1 protein (mRNA); GAP junction 28 kDa liver protein (mRNA); CX32 (mRNA)
Gene: GJB1
Target: Connexin 32 messenger RNA (GJB1 mRNA)
